GO term: monoatomic cation transport
Species: Mus musculus
Database: Gene Ontology annotations
Description: The directed movement of a monoatomic cation, into, out of or within a cell, or between cells, by means of some agent such as a transporter or pore. Monatomic cations (also called simple cations) are positively charged ions consisting of exactly one atom.
Identifier: GO:0006812
Parent terms: is a monoatomic ion transport
Child terms with annotated genes: metal ion transport (656); monoatomic cation transmembrane transport (667)
Aspect: biological process
Further genes annotated only to more specific terms: 727
Evidence codes: IBA biological aspect of ancestor; IDA direct assay; IEA electronic annotation; IGI genetic interaction; IMP mutant phenotype; IPI physical interaction; ISA sequence alignment; ISO sequence orthology; ISS sequence or structural similarity

Genes annotated directly (27):
- Asic1 (acid-sensing ion channel 1): acts upstream of or within, IDA PMID:11854527; IMP PMID:11854527
- Asic2 (acid-sensing ion channel 2): acts upstream of or within, IDA PMID:11854527; IMP PMID:11854527
- Asic3 (acid-sensing ion channel 3): acts upstream of or within, IDA PMID:11854527; IMP PMID:11854527
- Calhm1 (calcium homeostasis modulator 1): involved in, ISS; IEA; ISO
- Chrna9 (cholinergic receptor, nicotinic, alpha polypeptide 9): acts upstream of or within, IMP PMID:18077337
- Cngb1 (cyclic nucleotide gated channel beta 1): involved in, IEA; ISO
- Cngb3 (cyclic nucleotide gated channel beta 3): involved in, IEA; ISO
- Grin1 (glutamate receptor, ionotropic, NMDA1 (zeta 1)): acts upstream of or within, IGI with Grin2b PMID:7531804 | involved in, ISO
- Grin2b (glutamate receptor, ionotropic, NMDA2B (epsilon 2)): acts upstream of or within, IGI with Grin1 PMID:7531804
- Hcn4 (hyperpolarization-activated, cyclic nucleotide-gated K+ 4): acts upstream of or within, IMP PMID:14657344 | involved in, IEA; ISO
- Mmgt1 (membrane magnesium transporter 1): acts upstream of or within, IDA PMID:18057121
- Mmgt2 (membrane magnesium transporter 2): acts upstream of or within, IDA PMID:18057121
- P2rx3 (purinergic receptor P2X, ligand-gated ion channel, 3): acts upstream of or within, IMP (occurs in neuron; occurs in dorsal root ganglion) PMID:11069182
- P2rx7 (purinergic receptor P2X, ligand-gated ion channel, 7): acts upstream of or within, IMP PMID:12677010
- Panx1 (pannexin 1): involved in, IEA; IBA; ISO
- Panx2 (pannexin 2): involved in, IEA; IBA
- Panx3 (pannexin 3): involved in, IEA; IBA
- Piezo1 (piezo-type mechanosensitive ion channel component 1): acts upstream of or within, IMP PMID:32142647; IDA PMID:32142647; IPI with PR:000050539 PMID:32142647 | involved in, IMP PMID:20813920
- Piezo2 (piezo-type mechanosensitive ion channel component 2): involved in, IMP PMID:20813920 | acts upstream of or within, IDA PMID:32142647
- Pkd1l3 (polycystic kidney disease 1 like 3): involved in, IDA PMID:16891422
- Pkd2l1 (polycystic kidney disease 2-like 1): involved in, IDA PMID:16891422
- Slc22a1 (solute carrier family 22 (organic cation transporter), member 1): acts upstream of or within, IDA PMID:12176030
- Slc22a2 (solute carrier family 22 (organic cation transporter), member 2): acts upstream of or within, IDA PMID:12176030
- Stim1 (stromal interaction molecule 1): acts upstream of or within, IMP (occurs in smooth muscle cell; occurs in cerebral artery) PMID:17647013
- Tmem63c (transmembrane protein 63c): involved in, IEA; ISO
- Trpm3 (transient receptor potential cation channel, subfamily M, member 3): acts upstream of or within, ISO PMID:15824111 | involved in, IDA PMID:15824111
- Trpv1 (transient receptor potential cation channel, subfamily V, member 1): acts upstream of or within, ISA PMID:15883036

Genes annotated directly: involved in, IEA (28):
Slc30a3, Slc9a8, Atp7b, Slc9a5, Slc30a2, Slc9b1, Slc30a6, Slc9a7, Slc30a5, Slc9c1, Slc30a8, Slc41a1, Slc9a9, Slc9a1, Slc9a4, Slc9b2, Slc30a4, Atp7a, Slc9a3, Slc9a2, Slc41a2, Slc30a9, Slc30a7, Slc9a6, Slc30a10,
Slc41a3, Slc30a1, Slc9d1

Genes annotated directly: involved in, ISO; IEA (4):
- Chrnb1 (cholinergic receptor nicotinic beta 1 subunit)
- Chrna1 (cholinergic receptor nicotinic alpha 1 subunit)
- Chrnd (cholinergic receptor, nicotinic, delta polypeptide)
- Fxyd2 (FXYD domain-containing ion transport regulator 2)

Genes annotated directly: involved in, ISO (9):
- Chrna7 (cholinergic receptor, nicotinic, alpha polypeptide 7)
- Chrne (cholinergic receptor, nicotinic, epsilon polypeptide)
- Chrng (cholinergic receptor, nicotinic, gamma polypeptide)
- Cnga3 (cyclic nucleotide gated channel alpha 3)
- Fxyd4 (FXYD domain-containing ion transport regulator 4)
- P2rx4 (purinergic receptor P2X, ligand-gated ion channel 4)
- Scn4a (sodium channel, voltage-gated, type IV, alpha)
- Slc24a3 (solute carrier family 24 (sodium/potassium/calcium exchanger), member 3)
- Slc47a1 (solute carrier family 47, member 1)
